# beta-mannosidase activity

Organism: Sus scrofa
Source: Gene Ontology annotations
Aspect: molecular function
Evidence codes: IBA biological aspect of ancestor; IEA electronic annotation

Catalysis of the hydrolysis of terminal, non-reducing beta-D-mannose residues in beta-D-mannosides.

Genes annotated directly (1):
- MANBA (mannosidase beta): enables, IEA; IBA

Identifier: GO:0004567
Parent terms: is a mannosidase activity
